# THRB (thyroid hormone receptor beta)

Organism: Homo sapiens
Source: RegNetwork

Targets (45):
COPS2, TRIP13, RXRG, CCND1, MED21, NCOR2, CNOT1, TRIP6, POR, RXRB, TP53, MPG, ZNHIT3, MECR, CGA, HDAC2, PRMT2, NRIP1, CAMK2B, FOXO1, TRIP12, MED1, CTCF, BTG1, PSMC3IP,
NCOA6, ACVR1, NR2F6, NCOA1, C1D, NCOR1, HMGN3, BRD8, TRIP4, TRIP10, NCOA3, THRB, PPARGC1A, NRBF2, JMJD1C, NCOA2, PSMC5, RARA, ESR1, RXRA
